GO term: acireductone dioxygenase [iron(II)-requiring] activity
Species: Pseudomonas aeruginosa PAO1
Database: Gene Ontology annotations
Description: Catalysis of the reaction: 1,2-dihydroxy-5-(methylthio)pent-1-en-3-one + O2 = 4-methylthio-2-oxobutanoate + formate + H+.
Identifier: GO:0010309
Synonyms: 1,2-dihydroxy-3-keto-5-methylthiopentene dioxygenase activity; acireductone dioxygenase (Fe2+-requiring) activity
Parent terms: is a oxidoreductase activity, acting on single donors with incorporation of molecular oxygen, incorporation of two atoms of oxygen
Aspect: molecular function
Evidence codes: IBA biological aspect of ancestor; IEA electronic annotation

Genes annotated directly (1):
- PA1684 (acireductone dioxygenase): enables, IEA; IBA
